Hydrops fetalis
Homo sapiens, Enrichr library Rare Diseases AutoRIF Gene Lists

Set type: genes associated with a disease
Resource: https://amp.pharm.mssm.edu/geneshot/

Genes (239):
AARS2, ABCB6, ABCG2, ABL1, ABO, ACE, ADM, ADO, AFP, AGA, AGER, AHCY, AHSP, AIDA, ALG1, ALG8, ALG9, APCS, APOH, AQP1, ARSA, ATM, ATR, BAD, BCR,
BRAF, C5, CAD, CALCA, CALCRL, CANT1, CBL, CBLC, CCBE1, CD19, CD34, CD36, CD4, CD55, CD68, CDA, CDAN1, CDIN1, CDKN1A, CDKN1C, CFP, CHAT, CHIA, CHRNA1, CHRND,
CHRNG, CHUK, CNP, CNTN1, COIL, COL2A1, CPM, CR2, CTSA, DBH, DCC, DLL3, DNAH14, DOK7, DPT, EBP, EFS, ELK1, ELL, ENPP1, EPHB4, EPO, F2, FES, FH,
FLT1, FLT4, FOXC2, FOXP3, FST, FZD6, G6PD, GAL, GALNS, GALNT14, GAN, GATA1, GATA5, GBA1, GBE1, GDF15, GLA, GLB1, GPC3, GPI, GUSB, HAL, HBA1, HBA2, HFE,
HGF, HP, IDE, IGF2, IK, IKBKB, IKBKE, INPPL1, ITCH, ITGA9, KCNN4, KDM6A, KIF11, KIF23, KIN, KIT, KLF1, KLF2, KLHL40, KMT2D, KRAS, KY, LAMB2, LBR, LFNG,
LIPA, LSR, MAK, MAL, MAP2K1, MCC, MESP2, MIA, MMACHC, MOK, MSC, MSN, MTHFR, MTM1, MTOR, MTR, MVK, MYC, MYOM1, NAV1, NEB, NEU1, NMS, NMU, NODAL,
NPC1, NPC2, NPHS1, NRAS, OSCAR, OTC, PCNA, PDF, PEX3, PGD, PGF, PIEZO1, PIEZO2, PIGC, PIGF, PIP, PIR, PKD1, PKD2, PKHD1, PMM2, POLE, POMC, PPL, PRF1,
PTER, PTPN11, RAF1, RAMP1, RAMP2, RAN, RAPSN, RARS2, RASA1, RBM38, REN, RHD, RHO, RIT1, RO60, RPL15, RPS19, RYR1, RYR2, RYR3, SACS, SCD, SCN5A, SCT, SEC23B,
SELENOM, SGPL1, SHOC2, SLC17A5, SOS1, SOX18, SP1, SPTA1, SPTB, SRC, SRI, SRY, SSB, STAR, SYNE1, TAFAZZIN, TALDO1, TF, THBS1, THEMIS, THSD1, TNF, TP53, TRIO, TRNT1,
TSR2, TTL, TTN, TTPA, TYK2, TYR, UBC, UBN1, UGT1A1, UNC13D, UROS, VIP, VIT, YARS2
